# 46,XY gonadal dysgenesis with minifascicular neuropathy

Organism: Drosophila melanogaster
Source: Alliance of Genome Resources disease annotations
Evidence codes: IEA electronic annotation

A gonadal dysgenesis that characterized by minifascicular neuropathy and that has material basis in mutation in the desert hedgehog gene (DHH).

Associated genes (1):
- hh (hedgehog): implicated via orthology, IEA based on DHH (Hsa)

Identifier: DOID:0051055
Synonyms: 46,XY Partial Gonadal Dysgenesis, with Minifascicular Neuropathy; GDMN
Parent terms: is a polyneuropathy; is a 46,XY complete gonadal dysgenesis
